ESCRT-0 complex
Homo sapiens, Enrichr library Jensen COMPARTMENTS

Set type: proteins located in a subcellular compartment
Resource: http://compartments.jensenlab.org/

Genes (93):
ATP6V1E2, GIPC1, SPOPL, ATP6V1B1, TOM1L1, STAB1, GGA1, VPS26A, CCR4, STAMBP, LAPTM4B, PLPP6, PTPN23, STAB2, APPL1, RAB7A, PDXK, VPS35, RAD23B, CXCL12, ITCH, TOM1, ATP6V1B2, ROCK1, HGF,
SPRY2, TOM1L2, SNF8, LMTK2, VPS4A, TOLLIP, CHMP5, RAB35, CALCOCO2, RNF41, CXCR4, SCAMP3, CHMP4A, GRB2, PCDH11X, EFNA2, UBE4B, UBD, RIPK1, SMAD2, STAM, RAB5A, EEA1, SNX15, SPRY1,
ZFYVE9, VPS25, NEDD4L, CBL, DTX3L, SLC9A1, MYLIP, RNMT, VPS36, HGS, CHMP2B, SNX1, DNAJC13, CHMP3, RNF11, YIF1A, DAB2, CHMP2A, GGA2, STAM2, ATP6V1E1, CD63, UVRAG, EGF, NEDD4,
CIB1, VPS54, BST2, VPS28, USP8, OPTN, EPS15, UBAP1, SORT1, VTA1, EGFR, ARRB1, GGA3, USP9X, CXCR1, TSG101, PIKFYVE, SNX5
